CDC42EP3
Homo sapiens, Harmonizome dataset Pathway Commons Protein-Protein Interactions

CDC42 effector protein (Rho GTPase binding) 3. This gene encodes a member of a small family of guanosine triphosphate (GTP) metabolizing proteins that contain a CRIB (Cdc42, Rac interactive binding) domain. Members of this family of proteins act as effectors of CDC42 function. The encoded protein is involved in actin cytoskeleton re-organization during cell shape changes, including pseudopodia formation. A pseudogene of this gene is found on chromosome 19. Alternative splicing results in multiple transcript variants. [provided by RefSeq, Jul 2012] (NCBI Entrez Gene Database, 10602)

Link: http://www.ncbi.nlm.nih.gov/gene/10602
Set type: interacting protein
Association: protein-protein associations from low-throughput or high-throughput protein-protein interaction data
Measurement: association by data aggregation

Genes (11):
CDC42 HNF4A LRRK1 LRRK2 RHOQ SEPTIN6 SEPTIN7 SNCA SRPK1 UBC UMPS
